Organism: Mus musculus
Source: miEAA, miRWalk GO mature

microRNAs (1):
mmu-miR-17-5p

microRNA set: GO0031013 troponin i binding
